Organism: Homo sapiens
Source: Harmonizome dataset NURSA Protein Complexes
Set type: protein complex
Association: protein-protein complex associations by identification of protein in complex recovered using IP-MS
Measurement: protein complex by immuno-precipitation followed by mass spectrometry

Genes (43):
HSP90AA1, FHL3, LRRIQ1, SNX12, RBM12B, CSRNP1, TUBB6, TUBB2A, DLAT, TUBB, EEF1G, DDX17, ESCO2, RPLP0, TOP2A, NR3C1, HSP90AB1, RBBP7, FLACC1, MDC1, RPL11, HSPA6, HSPA8, EPM2A, TUBB4B,
EEPD1, RPS3, FNDC11, EEF1A1, PGAM5, ECE1, NAT10, PHC3, TUBA3E, KNL1, ADCK2, DNAH1, WEE1, NUCLEOLIN, NOLC1, HSPA5, DDX41, RUVBL2

Gene list: BL3588 (HIST1H3A)
